Organism: Homo sapiens
Source: Harmonizome dataset Pathway Commons Protein-Protein Interactions
Set type: interacting protein
Association: protein-protein associations from low-throughput or high-throughput protein-protein interaction data
Measurement: association by data aggregation

Genes (3):
- UBC (ubiquitin C)
- MCTS1 (MCTS1 re-initiation and release factor)
- CLN3 (CLN3 lysosomal/endosomal transmembrane protein, battenin)

Gene set: SLC35B2
solute carrier family 35 (adenosine 3'-phospho 5'-phosphosulfate transporter), member B2. Sulfotransferases (e.g., SULT4A1; MIM 608359) use an activated form of sulfate, 3-prime-phosphoadenosine 5-prime-phosphosulfate (PAPS), as a common sulfate donor for sulfation of glycoproteins, proteoglycans, and glycolipids in the endoplasmic reticulum and Golgi apparatus. SLC35B2 is located in the microsomal membrane and transports PAPS from the cytosol, where it is synthesized, into the Golgi lumen (Kamiyama et al., 2003 [PubMed 12716889]).[supplied by OMIM, Mar 2008] (NCBI Entrez Gene Database, 347734)
Link: http://www.ncbi.nlm.nih.gov/gene/347734
